Organism: Caenorhabditis elegans
Source: Gene Ontology annotations
Aspect: cellular component
Evidence codes: IPI physical interaction

Genes annotated directly (2):
- gld-2: part of, IPI with gld-3 PMID:12239571
- gld-3 (Defective in germ line development protein 3): part of, IPI with gld-2 PMID:12239571

Further genes annotated to more specific terms (5):
- ego-1
- sosi-1 (DNA2/NAM7 helicase helicase domain-containing protein)
- rrf-2
- rrf-3
- znfx-1 (NFX1-type zinc finger-containing protein 1 homolog)

GO term: RNA-directed RNA polymerase complex
A protein complex that possesses RNA-directed RNA polymerase activity.
Identifier: GO:0031379
Parent terms: is a RNA polymerase complex
Child terms with annotated genes: nuclear RNA-directed RNA polymerase complex (5)
